Organism: Saccharomyces cerevisiae S288C
Source: Saccharomyces Genome Database phenotype annotations

Genes whose perturbation gives this phenotype (14):
- FUS2 (Fus2p): null, classical genetics, cells treated with high concentrations of alpha factor, fast cell death deficient PMID:16738305
- FAR1 (cyclin-dependent protein serine/threonine kinase inhibiting protein FAR1): null, classical genetics, cells treated with high concentrations of alpha factor, slow and fast cell death deficient PMID:16738305
- PEP4 (proteinase A): overexpression, classical genetics, chronological aging due to nutrient limitation, reduction in primary necrotic events but little change in apoptosis during chronological aging; over PMID:21593793
- RVS161 (amphiphysin-like protein RVS161): null, classical genetics, cells treated with high concentrations of alpha factor, fast cell death deficient PMID:16738305
- ATP2 (F1F0 ATP synthase subunit beta): null, classical genetics, cells treated with high concentrations of alpha factor, slow cell death deficient PMID:16738305
- FUS1 (Fus1p): null, classical genetics, cells treated with high concentrations of alpha factor, fast cell death deficient PMID:16738305
- FUS3 (mitogen-activated serine/threonine-protein kinase FUS3): null, classical genetics, cells treated with high concentrations of alpha factor, slow and fast cell death deficient PMID:16738305
- COX6 (cytochrome c oxidase subunit VI): null, classical genetics, cells treated with high concentrations of alpha factor, slow cell death deficient PMID:16738305
- CYC3 (holocytochrome c synthase CYC3): null, classical genetics, cells treated with high concentrations of alpha factor, slow cell death deficient PMID:16738305
- LRG1 (GTPase-activating protein LRG1): null, classical genetics, cells treated with high concentrations of alpha factor, fast cell death deficient PMID:16738305
- CNB1 (calcineurin regulatory subunit B): null, classical genetics, cells treated with moderate concentrations of alpha factor i, slow cell death deficient PMID:16738305
- FIG1 (Fig1p): null, classical genetics, cells treated with high concentrations of alpha factor, fast cell death deficient PMID:16738305
- BNI1 (formin BNI1): null, classical genetics, cells treated with high concentrations of alpha factor, slow and fast cell death deficient PMID:16738305
- COQ1 (trans-hexaprenyltranstransferase): null, classical genetics, cells treated with high concentrations of alpha factor, slow cell death deficient PMID:16738305

Phenotype: necrotic cell death: decreased
A form of cell death that is distinct from apoptosis. Cells undergoing necrotic cell death undergo overall destruction. They can be distinguished from apoptotic cells because they lose membrane integrity, which only happens late in apoptosis (positive propidium iodide staining), and do not externalize phosphatidylserine (measured by annexin V staining) as do apoptotic cells.
